# sensory perception of taste

Organism: Xenopus laevis
Source: Gene Ontology annotations
Aspect: biological process
Evidence codes: IEA electronic annotation

The series of events required for an organism to receive a gustatory stimulus, convert it to a molecular signal, and recognize and characterize the signal. Gustation involves the direct detection of chemical composition, usually through contact with chemoreceptor cells. This is a neurological process.

Genes annotated directly (3):
- gng13.L (guanine nucleotide binding protein (G protein), gamma 13 L homeolog): acts upstream of or within, IEA
- gng13.S (guanine nucleotide binding protein (G protein), gamma 13 S homeolog): acts upstream of or within, IEA
- gprc6a.L (G protein-coupled receptor class C group 6 member A L homeolog): acts upstream of or within, IEA

Identifier: GO:0050909
Synonyms: gustation; sense of taste; taste; taste perception
Parent terms: is a sensory perception of chemical stimulus
